Lean body mass
Homo sapiens, DisGeNET, all sources

UMLS: C0424678
Class: Clinical Attribute

Score 0.1 to 0.3 (144):
- ADCY9 (adenylate cyclase 9)
- ACAN (aggrecan)
- AMPD3 (adenosine monophosphate deaminase 3)
- BCKDHB (branched chain keto acid dehydrogenase E1 subunit beta)
- BDNF (brain derived neurotrophic factor)
- C2 (complement C2)
- CCND3 (cyclin D3)
- CDK6 (cyclin dependent kinase 6)
- CPS1 (carbamoyl-phosphate synthase 1)
- VCAN (versican)
- CYP21A2 (cytochrome P450 family 21 subfamily A member 2)
- DPP6 (dipeptidyl peptidase like 6)
- ECE1 (endothelin converting enzyme 1)
- EDNRB (endothelin receptor type B)
- PHC2 (polyhomeotic homolog 2)
- ESR1 (estrogen receptor 1)
- ETV6 (ETS variant transcription factor 6)
- EFEMP1 (EGF-like fibulin extracellular matrix protein 1)
- FHIT (fragile histidine triad diadenosine triphosphatase)
- FOXO3 (forkhead box O3)
- GALR1 (galanin receptor 1)
- GCKR (glucokinase regulator)
- GCNT2 (glucosaminyl (N-acetyl) transferase 2 (I blood group))
- GHSR (growth hormone secretagogue receptor)
- GLI3 (GLI family zinc finger 3)
- GNA12 (G protein subunit alpha 12)
- ID4 (inhibitor of DNA binding 4)
- KCNC2 (potassium voltage-gated channel subfamily C member 2)
- LTBP1 (latent transforming growth factor beta binding protein 1)
- SMAD6 (SMAD family member 6)
- NPR3 (natriuretic peptide receptor 3)
- PAPPA (pappalysin 1)
- PCSK1 (proprotein convertase subtilisin/kexin type 1)
- PDE3A (phosphodiesterase 3A)
- SERPINA1 (serpin family A member 1)
- PIK3R1 (phosphoinositide-3-kinase regulatory subunit 1)
- PLAG1 (PLAG1 zinc finger)
- PLEC (plectin)
- PML (PML nuclear body scaffold)
- PRIM1 (DNA primase subunit 1)
- SLC8A1 (solute carrier family 8 member A1)
- SLC22A5 (solute carrier family 22 member 5)
- TP53 (tumor protein p53)
- TRHR (thyrotropin releasing hormone receptor)
- TRPS1 (transcriptional repressor GATA binding 1)
- GDF5 (growth differentiation factor 5)
- PIP4K2B (phosphatidylinositol-5-phosphate 4-kinase type 2 beta)
- DOC2A (double C2 domain alpha)
- AP3B1 (adaptor related protein complex 3 subunit beta 1)
- HSD17B6 (hydroxysteroid 17-beta dehydrogenase 6)
- VAMP8 (vesicle associated membrane protein 8)
- FGF18 (fibroblast growth factor 18)
- SOCS2 (suppressor of cytokine signaling 2)
- MTMR3 (myotubularin related protein 3)
- AP3D1 (adaptor related protein complex 3 subunit delta 1)
- NCOR2 (nuclear receptor corepressor 2)
- LMTK1 (lemur tail kinase 1)
- VGLL4 (vestigial like family member 4)
- PRORP (protein only RNase P catalytic subunit)
- PATJ (PATJ crumbs cell polarity complex component)
- GLYAT (glycine-N-acyltransferase)
- DLEU1 (deleted in lymphocytic leukemia 1)
- FAM3C (FAM3 metabolism regulating signaling molecule C)
- TAB1 (TGF-beta activated kinase 1 (MAP3K7) binding protein 1)
- BAIAP2 (BAR/IMD domain containing adaptor protein 2)
- TACC3 (transforming acidic coiled-coil containing protein 3)
- DNAJB4 (DnaJ heat shock protein family (Hsp40) member B4)
- DIDO1 (death inducer-obliterator 1)
- FAF1 (Fas associated factor 1)
- NUDT6 (nudix hydrolase 6)
- AKAP13 (A-kinase anchoring protein 13)
- COPG1 (coat protein complex I subunit gamma 1)
- ANKRD6 (ankyrin repeat domain 6)
- SCMH1 (Scm polycomb group protein homolog 1)
- KDM2A (lysine demethylase 2A)
- MAPKBP1 (mitogen-activated protein kinase binding protein 1)
- FAIM2 (Fas apoptotic inhibitory molecule 2)
- PDXDC1 (pyridoxal dependent decarboxylase domain containing 1)
- ZC3H4 (zinc finger CCCH-type containing 4)
- TASOR (transcription activation suppressor)
- KCNE4 (potassium voltage-gated channel subfamily E regulatory subunit 4)
- MOXD1 (monooxygenase DBH like 1)
- ZNF638 (zinc finger protein 638)
- MLXIPL (MLX interacting protein like)
- HSD17B11 (hydroxysteroid 17-beta dehydrogenase 11)
- PLCE1 (phospholipase C epsilon 1)
- IGF2-AS (IGF2 antisense RNA)
- CXXC5 (CXXC finger protein 5)
- WNT4 (Wnt family member 4)
- GIPC2 (GIPC PDZ domain containing family member 2)
- TRPM7 (transient receptor potential cation channel subfamily M member 7)
- VPS13C (vacuolar protein sorting 13 homolog C)
- TEX10 (testis expressed 10)
- PPP6R3 (protein phosphatase 6 regulatory subunit 3)
- ARHGEF40 (Rho guanine nucleotide exchange factor 40)
- IPO9 (importin 9)
- KIZ (kizuna centrosomal protein)
- PRTFDC1 (phosphoribosyl transferase domain containing 1)
- SLC44A2 (solute carrier family 44 member 2 (CTL2 blood group))
- ADAMTSL3 (ADAMTS like 3)
- ADGRG6 (adhesion G protein-coupled receptor G6)
- LYRM2 (LYR motif containing 2)
- ZFAT (zinc finger and AT-hook domain containing)
- ZNF462 (zinc finger protein 462)
- PLEKHA1 (pleckstrin homology domain containing A1)
- SMOC2 (SPARC related modular calcium binding 2)
- NADK (NAD kinase)
- GID4 (GID complex subunit 4 homolog)
- FTO (FTO alpha-ketoglutarate dependent dioxygenase)
- ATAD5 (ATPase family AAA domain containing 5)
- CPED1 (cadherin like and PC-esterase domain containing 1)
- LRMDA (leucine rich melanocyte differentiation associated)
- L3MBTL3 (L3MBTL histone methyl-lysine binding protein 3)
- ZNF628 (zinc finger protein 628)
- CCDC149 (coiled-coil domain containing 149)
- CABLES1 (Cdk5 and Abl enzyme substrate 1)
- KLHL29 (kelch like family member 29)
- NTAN1 (N-terminal asparagine amidase)
- DCST2 (DC-STAMP domain containing 2)
- DIS3L2 (DIS3 like 3'-5' exoribonuclease 2)
- H1-8 (H1.8 linker histone)
- TOM1L2 (target of myb1 like 2 membrane trafficking protein)
- CEP120 (centrosomal protein 120)
- AMZ1 (archaelysin family metallopeptidase 1)
- MTIF3 (mitochondrial translational initiation factor 3)
- JAZF1 (JAZF zinc finger 1)
- ZBTB38 (zinc finger and BTB domain containing 38)
- CADM2 (cell adhesion molecule 2)
- LCORL (ligand dependent nuclear receptor corepressor like)
- HS6ST3 (heparan sulfate 6-O-sulfotransferase 3)
- LINC02774 (long independently transcribed non-coding RNA 2774)
- LINC02869 (long independently transcribed non-coding RNA 2869)
- MIR4435-2HG (MIR4435-2 host gene)
- SLC12A2-DT (SLC12A2 divergent transcript)
- INS-IGF2 (INS-IGF2 readthrough)
- DIRC3 (disrupted in renal carcinoma 3)
- PLCE1-AS1 (PLCE1 antisense RNA 1)
- LINC01524 (long independently transcribed non-coding RNA 1524)
- LINC01572 (long independently transcribed non-coding RNA 1572)
- LYPLAL1-AS1 (LYPLAL1 antisense RNA 1)
- LNCTAM34A (long non coding transcriptional activator of miR34a)
- SALRNA1 (senescence associated long non-coding RNA 1)
- SOCAR (serous ovarian cancer associated RNA)
- MIR34AHG (MIR34A host gene)
